Organism: Homo sapiens
Source: Enrichr library Enrichr Users Contributed Lists 2020
Set type: gene lists contributed by users
Resource: https://maayanlab.cloud/Enrichr

Genes (196):
ACADVL ACTG1 ANKRD42 ARHGEF1 ARHGEF12 ARMC8 ARRDC3 ATAD1 ATG13 ATP11B ATP2C1 ATP6V1A ATP6V1C1 ATP8B1 BDH1 BIRC6 BSDC1 BTBD6 C1RL CAPN5 CCDC50 CD2AP CDC42EP1 CDC50A CDCP1
CDV3 CFB CHMP2B CLIP4 COBL CPEB4 CREBRF CTSA CYB561 DDX19B DEDD2 DRC12 DTX3L EFCAB14 EFR3A EGFR EPAS1 ERLEC1 F11R F2RL1 FAM111A FOSL2 FRS2 FYCO1 GBP1
GBP2 GBP3 GLS GOLGB1 GORASP2 GPR107 GSDMD GSK3B GSN HFE HMGXB3 HP1BP3 IDS IFFO2 IL13RA1 IPMK IRAK1 ITGA3 ITM2B ITSN2 JAK1 KCTD11 KDM2A KIAA1671 KLF10
KLHL26 KRT18 KRT8 LEPROT LGALS3 LMLN LONRF3 LRRC8E LTBR LYN MANBA MAP3K9 MAST2 MBOAT7 MEST MFSD1 MGAT4B MICAL2 MKRN1 MKRN4P MLH3 MLKL MROH1 MVP MYO18A
MYO1E MYO6 NAA50 NDFIP2 NDRG1 NHSL3 NIPAL3 NLRX1 NMRAL1 NR1H2 NT5C2 OAS1 OTUD4 OTUD5 PABPC1 PABPC3 PARP14 PARP9 PDXK PGPEP1 PINK1 PIP4K2C PLEC PLEKHA6 PLEKHM2
PLEKHN1 PNPO POLD4 PRELID2 PROSER2 PTEN PTGR1 RAB3IP RAB43 RELB RIOK3 RNF13 RNF207 RUNDC1 RYK S100A6 SACK1G SAMD9L SCN10A SCP2 SEC16A SEC24B SETX SFN SH2D4A
SLC25A36 SLC35D2 SLC35G2 SMG1 SPRED2 SPTLC3 SSH3 STX3 STXBP2 SUMF1 TCN2 TFCP2 TFG TGFBR2 TIPARP TJP2 TLCD2 TLK2 TM4SF1 TMCC1 TMCO4 TMEM102 TMEM234 TOLLIP TOM1L2
TOR4A TRANK1 TRIM56 TSPAN31 TUBA4A UBL3 USP38 VAMP8 WDR5B WDTC1 XRN1 YPEL5 ZBTB44 ZCWPW1 ZDHHC3 ZER1 ZFP36 ZHX2 ZNF148 ZNF296 ZXDC

Set: STOMACH
